MT-ND3 (Homo sapiens): relations recorded in curated interaction databases

MT-ND3 interacts with ABHD16A (BIND/HPRD) [PMID 14667819]; ESR2 (BioGRID) [PMID 29509190]; NDUFA6 (IntAct) [PMID 12611891]; NDUFS6 (BioGRID) [PMID 33961781].
MT-ND3 is affected by FAD (IntAct) [PMID 14681455, 16756485, 16828051, 24344204, 30030361]; FMN(3-) (IntAct) [PMID 14681455, 16756485, 16828051, 24344204, 30030361]; Fe2S2 iron-sulfur cluster (IntAct) [PMID 14681455, 16756485, 16828051, 24344204, 30030361]; Fe4S4 iron-sulfur cluster (IntAct) [PMID 14681455, 16756485, 16828051, 24344204, 30030361]; iron-sulfur cluster (IntAct) [PMID 14681455, 16756485, 16828051, 24344204, 30030361].
MT-ND3 is in a complex with MT-ND1 (IntAct/CORUM) [PMID 12611891, 14681455, 15317750, 16756485, 16828051, 17557076 and 2 more]; MT-ND2 (IntAct/CORUM) [PMID 12611891, 14681455, 15317750, 16756485, 16828051, 17557076 and 2 more]; MT-ND4 (IntAct) [PMID 14681455, 16756485, 16828051, 24344204, 30030361]; MT-ND4L (IntAct/CORUM) [PMID 12611891, 14681455, 15317750, 16756485, 16828051, 24344204 and 1 more]; MT-ND5 (IntAct/CORUM) [PMID 12611891, 14681455, 16756485, 16828051, 24344204, 30030361]; MT-ND6 (IntAct/CORUM) [PMID 12611891, 14681455, 15317750, 16756485, 16828051, 24344204 and 1 more]; NDUFA1 (IntAct/CORUM) [PMID 12611891, 14681455, 15317750, 16756485, 16828051, 24344204 and 1 more]; NDUFA10 (IntAct/CORUM) [PMID 12611891, 14681455, 15317750, 16756485, 16828051, 24344204 and 1 more]; NDUFA11 (IntAct/CORUM) [PMID 12611891, 14681455, 16756485, 16828051, 24344204, 30030361]; NDUFA12 (IntAct/CORUM) [PMID 12611891, 14681455, 16756485, 16828051, 24344204, 30030361]; NDUFA13 (IntAct/CORUM) [PMID 12611891, 14681455, 16756485, 16828051, 24344204, 30030361]; NDUFA2 (IntAct/CORUM) [PMID 12611891, 14681455, 16756485, 16828051, 24344204, 30030361]; NDUFA3 (IntAct/CORUM) [PMID 12611891, 14681455, 15317750, 16756485, 16828051, 24344204 and 1 more]; NDUFA4 (CORUM) [PMID 12611891]; NDUFA5 (IntAct/CORUM) [PMID 12611891, 14681455, 16756485, 16828051, 24344204, 30030361]; NDUFA6 (IntAct/CORUM) [PMID 12611891, 14681455, 15317750, 16756485, 16828051, 24344204 and 1 more]; NDUFA7 (IntAct/CORUM) [PMID 12611891, 14681455, 16756485, 16828051, 24344204, 30030361]; NDUFA8 (IntAct/CORUM) [PMID 12611891, 14681455, 15317750, 16756485, 16828051, 24344204 and 1 more]; NDUFA9 (IntAct/CORUM) [PMID 12611891, 14681455, 15317750, 16756485, 16828051, 24344204 and 1 more]; NDUFAB1 (IntAct/CORUM) [PMID 12611891, 14681455, 16756485, 16828051, 24344204, 30030361]; NDUFAF1 (CORUM) [PMID 17557076]; NDUFB1 (IntAct/CORUM) [PMID 12611891, 14681455, 16756485, 16828051, 24344204, 30030361]; NDUFB10 (IntAct/CORUM) [PMID 12611891, 14681455, 16756485, 16828051, 24344204, 30030361]; NDUFB11 (IntAct/CORUM) [PMID 12611891, 14681455, 16756485, 16828051, 24344204, 30030361]; NDUFB2 (IntAct/CORUM) [PMID 12611891, 14681455, 16756485, 16828051, 24344204, 30030361].
MT-ND3 is in a complex with NDUFB3 (IntAct/CORUM) [PMID 12611891, 14681455, 16756485, 16828051, 24344204, 30030361]; NDUFB4 (IntAct/CORUM) [PMID 12611891, 14681455, 16756485, 16828051, 24344204, 30030361]; NDUFB5 (IntAct/CORUM) [PMID 12611891, 14681455, 16756485, 16828051, 24344204, 30030361]; NDUFB6 (IntAct/CORUM) [PMID 12611891, 14681455, 16756485, 16828051, 24344204, 30030361]; NDUFB7 (IntAct/CORUM) [PMID 12611891, 14681455, 16756485, 16828051, 24344204, 30030361]; NDUFB8 (IntAct/CORUM) [PMID 12611891, 14681455, 16756485, 16828051, 24344204, 30030361]; NDUFB9 (IntAct/CORUM) [PMID 12611891, 14681455, 16756485, 16828051, 24344204, 30030361]; NDUFC1 (IntAct/CORUM) [PMID 12611891, 14681455, 15317750, 16756485, 16828051, 24344204 and 1 more]; NDUFC2 (IntAct/CORUM) [PMID 12611891, 14681455, 16756485, 16828051, 24344204, 30030361]; NDUFS1 (IntAct/CORUM) [PMID 12611891, 14681455, 16756485, 16828051, 24344204, 30030361]; NDUFS2 (IntAct/CORUM) [PMID 12611891, 14681455, 16756485, 16828051, 24344204, 30030361]; NDUFS3 (IntAct/CORUM) [PMID 12611891, 14681455, 16756485, 16828051, 24344204, 30030361]; NDUFS4 (IntAct/CORUM) [PMID 12611891, 14681455, 16756485, 16828051, 24344204, 30030361]; NDUFS5 (IntAct/CORUM) [PMID 12611891, 14681455, 15317750, 16756485, 16828051, 24344204 and 1 more]; NDUFS6 (IntAct/CORUM) [PMID 12611891, 14681455, 16756485, 16828051, 24344204, 30030361]; NDUFS7 (IntAct/CORUM) [PMID 12611891, 14681455, 16756485, 16828051, 24344204, 30030361]; NDUFS8 (IntAct/CORUM) [PMID 12611891, 14681455, 16756485, 16828051, 24344204, 30030361]; NDUFV1 (IntAct/CORUM) [PMID 12611891, 14681455, 16756485, 16828051, 24344204, 30030361]; NDUFV2 (IntAct/CORUM) [PMID 12611891, 14681455, 16756485, 16828051, 24344204, 30030361]; NDUFV3 (IntAct/CORUM) [PMID 12611891, 14681455, 16756485, 16828051, 24344204, 30030361].